Gene list: Nuclear transport factor 2, eukaryote
Species: Homo sapiens
Database: Enrichr library InterPro Domains 2019
Set type: genes whose proteins contain a domain or belong to a family
Resource: https://www.ebi.ac.uk/interpro/

Genes (9):
- G3BP1 (G3BP stress granule assembly factor 1)
- G3BP2 (G3BP stress granule assembly factor 2)
- NUTF2 (nuclear transport factor 2)
- NXF1 (nuclear RNA export factor 1)
- NXF2 (nuclear RNA export factor 2)
- NXF2B (nuclear RNA export factor 2B)
- NXF3 (nuclear RNA export factor 3)
- NXT1 (nuclear transport factor 2 like export factor 1)
- NXT2 (nuclear transport factor 2 like export factor 2)
